# positive regulation of peptidyl-cysteine S-nitrosylation (GO:2000170)

Organism: Homo sapiens
Source: miEAA, GO Annotations indirect mature

microRNAs (48):
hsa-miR-1197 hsa-miR-125b-2-3p hsa-miR-1301-3p hsa-miR-138-2-3p hsa-miR-149-5p hsa-miR-181a-2-3p hsa-miR-1914-3p hsa-miR-222-3p hsa-miR-28-5p hsa-miR-3121-3p hsa-miR-3139 hsa-miR-3151-3p hsa-miR-3160-3p hsa-miR-3184-5p hsa-miR-320a-3p hsa-miR-329-3p hsa-miR-335-5p hsa-miR-362-3p hsa-miR-3622a-3p hsa-miR-3622b-3p hsa-miR-3689d hsa-miR-3692-3p hsa-miR-423-5p hsa-miR-4436b-5p hsa-miR-4457
hsa-miR-4662a-5p hsa-miR-4688 hsa-miR-4710 hsa-miR-513b-5p hsa-miR-5194 hsa-miR-5697 hsa-miR-6509-3p hsa-miR-6730-3p hsa-miR-6734-5p hsa-miR-6738-5p hsa-miR-6743-5p hsa-miR-6768-5p hsa-miR-6799-5p hsa-miR-6825-5p hsa-miR-6851-5p hsa-miR-6882-5p hsa-miR-6888-5p hsa-miR-708-5p hsa-miR-7854-3p hsa-miR-7977 hsa-miR-8485 hsa-miR-888-3p hsa-miR-889-5p
